cataract 43
Danio rerio, Alliance of Genome Resources disease annotations

A cataract that has material basis in heterozygous mutation in the UNC45B gene on chromosome 17q12.

Identifier: DOID:0110259
Synonyms: CTRCT43
Parent terms: is a autosomal dominant disease; is a cataract
Evidence codes: IEA electronic annotation

Associated genes (1):
- unc45b (unc-45 myosin chaperone B): implicated via orthology, IEA based on UNC45B (Hsa)
